Regulon: SPL14 binding targets
Species: Arabidopsis thaliana
Database: Plant Cistrome DAP-seq (O'Malley et al. 2016)
Family: SBP
Product: squamosa promoter binding protein-like 14
GEO sample: GSM1925631
Assay: DAP-seq on native, methylated leaf genomic DNA
Peaks: 2529
Target rule: peak summit from 1,000 bp upstream to 200 bp downstream of the gene start

Genes with a peak near their start (877):
AT3G62890, AT4G15740, AT2G43860, AT3G58450, NRAMP6, AT1G51810, BLH2, AT1G34160, AT4G19430, AT2G43880, AT5G23989, AT3G32904, AT3G50430, AT3G57780, AT1G80450, EMB3143, AT1G26916, AT1G20795, AT3G53950, MEE39, AT2G16790, AT1G03830, AT5G67050, AT4G15075, DLAH,
AT2G20480, SAG12, AT3G15960, AT4G22485, AT4G25800, AT4G38280, SAUR36, AT3G21940, TTL3, AT4G26680, AFB3, AT5G24593, CAX3, AT3G60690, AT4G40040, AT1G24530, AT5G07400, SEC61 BETA, GLK2, AT1G15970, TIP, AT4G40011, AT4G28085, AT2G35450, AT5G67220,
AT5G57535, AT5G08565, MIR398c, AT2G04300, AT1G55630, AT1G23580, AGF2, AT1G70100, AT5G03360, AtSPO22, ABR1, TIM23-3, ALD1, TOP1BETA, TAF4B, AT1G20520, AT5G62280, AT1G21420, AT4G30650, AT4G29240, AT3G19274, BBM, AT1G77765, AT2G15000, ATB' BETA,
AT4G15070, RABG3E, cPT5, EML4, AT3G11385, BRCC36A, AT2G32220, RAC3, AT3G25013, AT1G52140, MIM, AT4G10140, AT2G47830, AUF1, PIRL1, AT3G29050, AT3G12840, HVA22K, EDF3, AT1G79470, AT1G27090, AT2G34610, MYB72, FBP, AT3G12830,
AT4G27875, AT3G13590, AT4G03410, AT5G51890, AT3G10610, AT1G27550, AT1G62780, AT5G60080, BAG7, AT1G12938, AT2G01740, AT2G28710, NADP-ME1, AT5G04840, AT5G16810, AT1G74070, GOS12, AT1G71420, SAD1, AT1G67910, AT1G22100, AT5G02850, SCL33, THO5, AT5G11330,
AT5G02050, AT4G17370, LARP6c, AT1G56500, ZW2, AT1G67148, AT1G78030, OSB4, AT5G10980, G6PD6, AT2G01422, DMP2, PLIM2b, CLE26, TPR14, AT1G11950, VIN3, AT4G30820, AT1G60505, PLP3b, AT5G18740, AT5G62200, GRF11, AT2G42955, AT3G46070,
AT4G10130, AT5G01050, AT1G77640, AT4G27900, AT3G57980, AT1G76600, AT5G57340, PI4K GAMMA 4, AT2G36210, PHT1;3, AT4G04690, AT3G60238, AT5G41280, AT3G01830, MIR162a, SMZ, AT5G37870, AT1G65481, AT1G51410, AT2G41231, AT1G31270, AT2G31345, POR C, AT5G62910, DAD1,
AT5G11340, iqd33, RCK, AT5G66960, AT5G49334, AT1G53250, AT4G17080, MIR408, LCR22, AT1G67820, AT3G09870, FSD1, AT3G03290, PTAC12, AT3G20220, AT5G23700, PR5K, AT2G47210, AT1G21550, ELF7, AT4G21970, AT3G42570, AT4G16670, CDL1, AT5G51980,
AT5G21960, AT1G10980, TET9, DFL2, DiT2.2, TEL1, AT4G29310, AT5G61470, GPX1, AT5G65340, GCP2, AT3G15890, AT3G22072, AT5G56370, AT1G67920, AT1G01305, AT3G57460, ZIP10, AT3G29560, SOM, ROXY1, AT1G52630, SPPL4, AT4G30570, AT5G67350,
PTF1, SYTB, AT1G48070, AT5G17980, AT4G22650, AT3G53470, HIT1, AT1G65483, AT3G57800, BHLH101, AT2G38820, AT1G50020, AT3G29635, AT2G30310, AT3G62840, AT1G64500, AT5G39570, AT3G62820, AT1G48960, AT3G12410, AT1G31080, ATLP-1, CRF6, CYP716A1, AT5G55505,
AT3G11450, AT2G30230, AT4G31360, AT3G54802, LUL2, AT1G33840, AT5G66650, AT1G45230, PAB6, BT4, AT4G38225, WRKY31, AT4G31740, AT2G43870, GH9B7, RAV2, AT1G56080, AT5G19640, MC4, AT1G06135, AT3G18800, B70, AT3G18362, AT4G02820, AT2G39500,
AT3G24517, AT1G67105, AT2G41550, GDU1, ATTRX4, AT5G55855, AT5G33439, NDT1, AT5G59000, ABCF2, AT3G26010, AT2G39490, RP1, AT5G22840, AT3G58130, AT5G24210, AT5G59330, AT2G20920, AT1G59453, AT1G23440, AT5G01732, AT1G26470, AT5G02060, AT3G46300, AT4G39235,
AT5G05050, AT2G16594, AT5G65005, HHP4, AT3G29760, AT5G59970, WRKY42, AT2G27680, AT5G42203, AT3G59630, AT3G25660, HSK, AT2G04850, AT1G23500, AT5G45060, CLE40, STN7, HSF1, ATOEP16-4, GRF8, PGSIP7, AT4G17200, ATFP8, YLS2, AT1G45165,
AT4G03405, SVR1, BGLU7, RAP2.1, AT1G36060, AT5G19930, AT5G40810, AT4G15061, MAC3A, AT2G18860, AT3G60300, AT5G65660, AT2G38390, AT1G75740, MIR162b, TGH, AT3G13433, AT4G17360, AT5G19940, AT3G04980, ZAC, AT2G16660, AT3G05220, AT3G12420, AT1G23960,
AT4G40042, ETC1, AT4G22635, AT2G44300, HCD1, CYCD3;2, AT5G47590, AT1G31790, ASG4, AT1G64065, AT1G29740, AT4G01865, AT1G08315, AT1G27350, AT1G76960, AT3G27270, AT1G11780, AT3G51360, AT5G10700, AT1G02813, IPT8, TK1b, HPL1, AT1G62950, SOT18,
TTR1, AT1G60320, AT4G27510, MYB121, MIR397b, AT1G28640, AT3G56330, ASPG1, AT5G22320, AT5G46720, AT1G61090, SYN2, AT2G43890, CCT, AT3G20300, AT5G55508, RAPTOR2, AT3G48298, LSH8, AT1G16040, AT5G56480, AT5G48430, NF-YB12, AT3G49210, AT5G54040,
EPR1, HTA8, AT1G33490, AT4G14251, AT5G48780, AT4G17940, GRP16, AT1G72410, AT5G01720, AT1G76830, MES6, AHL22, AT5G61560, PBS2, AT3G61610, AT2G33350, AT5G09940, MAPKKK5, NHX6, MIR398b, AT3G12470, AT3G11740, CRR4, AT3G50895, AT5G52050,
GILP, AT2G35460, AT2G26470, SDR2, AT3G56408, HYD1, AT2G43450, AT2G31010, AT4G14200, CPL1, UGT73B3, CYP71B21, AT5G10020, AT2G03660, AT1G54575, AT5G05370, AT5G20740, Phox4, STL2P, AT5G27730, MIR156d, EMB2423, AT5G61890, AT4G38100, AT1G12211,
AT2G34990, PHS1, AT1G16350, AT5G10710, MIR857, GSTF2, AT3G57700, CYP76C2, AT4G04940, AT2G25300, RLP41, AT4G33810, APL3, AT1G49520, ERD1, AT2G16800, BRG2, MIR169c, AT4G01897, AT5G47070, FAR5, AT5G04160, AT5G63180, AT5G56990, AT3G22750,
AT3G04020, AT1G21340, AT7SL-1, AT4G33945, AT5G38910, NUP1, ABCB21, MCC1, AT4G34950, NOP10, AT3G13224, MTM2, AT5G38212, JMJ18, AT3G25870, AT5G06670, MKK10, AT3G13223, AT1G28030, AT4G26675, GLX2-4, AT3G21460, GH9A3, AT3G05270, WRKY4,
AT1G23149, AT1G28020, ATM, AT4G31875, AT5G61670, AT3G27050, ROPGEF14, AT1G77800, AT3G02910, AT4G22505, AT5G45920, GDAP1, SSL4, CYCD1;1, AT3G02890, AT1G21475, AT2G28680, AT2G19850, AT4G35810, GIP1, AT5G57170, AT5G45180, AT4G17760, AT3G59850, SDG11,
AT1G67700, AT2G42760, ATS1, FBH4, AT1G56350, STY2, AT5G60010, AT2G42750, 5PTASE13, VAMP725, MNP, AT4G15660, AT5G03310, AT5G37840, AT1G78040, KCS6, AT1G78910, AT5G19050, AT1G68140, AT1G22800, AT5G10120, AT1G31335, AT1G47530, AT3G20610, AT4G17020,
AT3G09505, APG1, AT2G22320, AGL66, PIRL6, AT3G21470, AT5G52990, AT2G28660, AT2G41810, AT3G58440, AT5G65000, HSP1, AT3G24690, RD26, GAD, AT5G49470, AT3G19680, GPX8, UGT76C2, UVR3, NCED3, AT1G15240, AT5G48860, AT5G62570, RBP47C,
EXPA12, GAF1, AT2G47844, MEE29, AP1, SMC6A, RPS5, AT3G62735, AHP4, AT1G68400, AT3G44840, MAKR1, RAB18, TO2, AT5G45950, AT1G54220, AT3G09960, AT1G56320, AT5G61090, AT1G53635, AT3G52440, AT2G17442, AT1G19310, AT1G54230, AT1G47980,
AT3G56880, AT2G36690, AT4G02940, IPT7, TAF7, UMAMIT32, AT4G36790, AT4G14820, AT1G68570, LEW3, AT3G57770, AT1G07440, IAA15, NAC061, SUT4, AT4G33060, AT2G43470, AT5G36160, AT2G42560, GR, AT3G11460, AT3G18360, WRKY12, AT2G19210, HB-8,
AT4G19220, AT2G43300, AT1G75730, AT4G39750, AT1G06645, AT5G42700, AT3G59890, AT5G47180, PAR1, AT2G45610, AT3G57850, AT2G22345, AT2G25730, CAMBP25, J2, MES19, AT4G05150, AT2G04845, AT4G00030, AT5G07650, AT1G11040, SHA, CYP707A2, GH9A1, AT4G28150,
AT5G55135, UCP3, AT3G51410, AT1G65560, SCAR4, AT4G38860, YUC11, XTH25, AT1G76590, AGT2, AT3G57620, AT5G66820, ROPGEF9, AT1G77260, RPS10, SPL11, GER2, RS40, TAF6B, AT1G61093, AT2G26920, MYB80, AT3G25011, PYL7, AT1G76360,
EMB1674, ALMT1, AT3G12835, AT4G13110, AT3G56320, AT1G67410, AT2G22590, AT5G14550, SYN1, AT1G04501, AT1G63410, AGL21, CDS5, HSF3, AT5G51410, AT5G17190, RAPTOR1, MOT1, EMB3012, AT1G19115, HA4, AT5G12010, XTH14, CYP709B3, AT4G36090,
LECRKA4.1, AT3G28500, AT5G48770, AT1G21540, AT1G78172, AT4G27880, MAF4, SHV3, SIEL, AT2G20790, NRPB1, AT3G01085, AT3G51440, AT5G03350, AT3G03670, AT1G21530, AT1G68390, FPS2, CRK33, ATSAC1B, AT2G33847, ENOC, ERF4, AT3G46310, AT5G51110,
ABCI21, AT4G15670, AT1G14260, AT1G21560, AT4G09130, AT3G61700, AT1G29720, AT2G47200, ARF8, AT1G45160, AT2G25305, AT3G15604, AT3G04010, AT4G25160, AT5G53260, RLM1, CPK6, NF-YC11, AT3G60420, AT5G19750, PBRP, AT5G27220, AT4G36610, ZIP2, AGL8,
CPN10, AT4G05095, AT2G33280, AT3G17261, GG1, AT1G77270, AT1G69760, AT1G63100, AT1G23340, AT2G44304, AT3G23633, BBX13, SCE1, AT1G33470, AT3G47830, RS31, AT2G26135, AT3G55780, AT1G06270, RLP57, AT1G44120, mMDH1, AT4G18650, LFY, AT3G18190,
NAC090, AT3G49550, UBC18, ACA7, GulLO4, AT1G50510, AT2G02148, TIM8, RRS1, PUP17, AT2G07687, EXO70H3, AT3G19895, GLB1, AT2G41710, PUM12, AT5G57410, AT1G56345, AT5G62900, AT1G71410, AT3G07340, AT1G23150, AT3G27900, AT1G20040, AT1G76210,
A/N-InvB, SDG29, AT1G16510, AT3G61571, SS3, PCK2, AT3G45490, HSFA1E, AT5G54067, AT2G16595, AT2G24510, ILR1, SPC98, AT1G34770, AT3G46540, AT5G10690, AT4G39300, ARR4, AT3G09585, AT3G57540, AT1G15230, ZIP5, AT2G47850, NUDT22, AT4G22630,
AT3G47180, AT4G10650, AT4G14250, CPT, AT2G21220, AT3G15040, NF-YB13, AT1G76980, UBP14, AT1G54355, AT1G64490, AT1G19210, AT3G01820, AT2G01023, AT3G08840, OTP81, AT5G49130, AT4G16560, AT3G06520, AT4G15700, AT1G71200, AT2G44370, AT3G18020, HA11, AT5G39560,
AT4G28160, AT2G24440, DABB1, RL3, AT1G03320, GDH1, AT4G27560, AT1G48080, RLP32, AT1G48180, AT5G67488, AT2G25130, ERF2, AT1G01450, PUP2, CNGC15, AT1G35550, AT5G46600, RHL41, AT4G27700, AT1G80500, AT5G25550, AT1G56150, AT4G22160, MEE3,
AT2G14700, AT1G49290
